microRNA set: pallium development (GO:0021543)
Species: Mus musculus
Database: miEAA, GO Annotations indirect mature

microRNAs (8):
- mmu-miR-1264-3p
- mmu-miR-3963
- mmu-miR-291a-3p
- mmu-miR-7a-5p
- mmu-miR-124-5p
- mmu-miR-687
- mmu-miR-295-5p
- mmu-miR-294-5p
